Therapeutic Target Database, literature-reported target

Drugs by highest clinical status
Investigative: THZ531

Function: Cyclin-dependent kinase which displays CTD kinase activity and is required for RNA splicing. Has CTD kinase activity by hyperphosphorylating the C-terminal heptapeptide repeat domain (CTD) of the largest RNA polymerase II subunit RPB1, thereby acting as a key regulator of transcription elongation. Required for RNA splicing, probably by phosphorylating SRSF1/SF2. Required during hematopoiesis. In case of infection by HIV-1 virus, interacts with HIV-1 Tat protein acetylated at 'Lys-50' and 'Lys-51', thereby increasing HIV-1 mRNA splicing and promoting the production of the doubly spliced HIV-1 protein Nef.
EC number: EC 2.7.11.22
Class: Kinase
Synonyms: CDC2-related protein kinase 5; Cell division cycle 2-like protein kinase 5; Cell division protein kinase 13; hCDK13; Cholinesterase-related cell division controller
Gene: CDK13
Target: Cyclin-dependent kinase 13 (CDK13)
